GO term: ribonucleoside-diphosphate reductase complex
Species: Homo sapiens
Database: Gene Ontology annotations
Description: An enzyme complex composed of 2-4 or more subunits, which usually contains nonheme iron and requires ATP for catalysis. Catalyzes the formation of 2'-deoxyribonucleoside diphosphate from ribonucleoside diphosphate, using either thioredoxin disulfide or glutaredoxin disulfide as an acceptor.
Identifier: GO:0005971
Synonyms: ribonucleotide reductase complex; RNR complex
Parent terms: is a oxidoreductase complex; part of cytosol
Aspect: cellular component
Evidence codes: IBA biological aspect of ancestor; IDA direct assay; IEA electronic annotation; IPI physical interaction

Genes annotated directly (3):
- RRM1 (ribonucleotide reductase catalytic subunit M1): part of, IDA PMID:12615712; IPI PMID:22632967; IBA; IEA
- RRM2 (ribonucleotide reductase regulatory subunit M2): part of, IDA PMID:12615712; IPI PMID:22632967; IEA
- RRM2B (ribonucleotide reductase regulatory TP53 inducible subunit M2B): part of, IDA PMID:12615712; IEA
